# HS229T LUNG

Organism: Homo sapiens
Source: Enrichr library Cancer Cell Line Encyclopedia
Set type: genes highly expressed in a cancer cell line relative to other lines
Resource: https://portals.broadinstitute.org/ccle/home

Genes (49):
- ACTG2 (actin gamma 2, smooth muscle)
- ADGRL4 (adhesion G protein-coupled receptor L4)
- AGTR1 (angiotensin II receptor type 1)
- ANKRD35 (ankyrin repeat domain 35)
- BDNF-AS (BDNF antisense RNA)
- C1QTNF2 (C1q and TNF related 2)
- CALHM5 (calcium homeostasis modulator family member 5)
- CAMK1G (calcium/calmodulin dependent protein kinase IG)
- CGA (glycoprotein hormones, alpha polypeptide)
- COX7A1 (cytochrome c oxidase subunit 7A1)
- CXCL12 (C-X-C motif chemokine ligand 12)
- DCN (decorin)
- DSEL (dermatan sulfate epimerase like)
- FAM162B (family with sequence similarity 162 member B)
- FGF5 (fibroblast growth factor 5)
- FOXE1 (forkhead box E1)
- GDF5 (growth differentiation factor 5)
- GREM1 (gremlin 1, DAN family BMP antagonist)
- GREM2 (gremlin 2, DAN family BMP antagonist)
- HAS2 (hyaluronan synthase 2)
- HIC1 (HIC ZBTB transcriptional repressor 1)
- HSD11B1 (hydroxysteroid 11-beta dehydrogenase 1)
- HSPB6 (heat shock protein family B (small) member 6)
- KCNJ8 (potassium inwardly rectifying channel subfamily J member 8)
- KCNK2 (potassium two pore domain channel subfamily K member 2)
- KRT34 (keratin 34)
- LOC100505838
- LOC100507632
- LOC100652951
- LOC255480
- LOC404266
- LRRC15 (leucine rich repeat containing 15)
- MRGPRF (MAS related GPR family member F)
- MXRA8 (matrix remodeling associated 8)
- NEXN-AS1 (NEXN antisense RNA 1)
- OSR1 (odd-skipped related transcription factor 1)
- OXTR (oxytocin receptor)
- PAMR1 (peptidase domain containing associated with muscle regeneration 1)
- PDCD1LG2 (programmed cell death 1 ligand 2)
- PDE7B (phosphodiesterase 7B)
- PLAC9 (placenta associated 9)
- SCN9A (sodium voltage-gated channel alpha subunit 9)
- SMIM43 (small integral membrane protein 43)
- SSTR1 (somatostatin receptor 1)
- SYNPO2L (synaptopodin 2 like)
- TBX5 (T-box transcription factor 5)
- TCF21 (transcription factor 21)
- TMEM204 (transmembrane protein 204)
- TRHDE (thyrotropin releasing hormone degrading enzyme)
